Gene set: PMC8059835 F8
Species: Homo sapiens
Database: Enrichr library PFOCR Pathways 2023
Study: PMC8059835
Set type: genes read from a pathway figure of a published paper
Resource: https://pfocr.wikipathways.org/

Genes (9):
- NF2 (NF2, moesin-ezrin-radixin like (MERLIN) tumor suppressor)
- LATS1 (large tumor suppressor kinase 1)
- SAV1 (salvador family WW domain containing protein 1)
- FAT4 (FAT atypical cadherin 4)
- MST1 (macrophage stimulating 1)
- SMAD2 (SMAD family member 2)
- AJUBA (ajuba LIM protein)
- RASSF6 (Ras association domain family member 6)
- TAFAZZIN (tafazzin, phospholipid-lysophospholipid transacylase)
